Organism: Homo sapiens
Source: miEAA, miRTarBase mature

microRNAs (2):
- hsa-miR-192-5p
- hsa-miR-186-5p

microRNA set: BICD1
